# decreased level of lipid metabolism gene mRNA during cellular response to hypoxia

Organism: Schizosaccharomyces pombe
Source: PomBase single-locus phenotype annotations

A cell phenotype observed in the vegetative growth phase of the life cycle in which the amount of one or more lipid metabolism RNAs measured in a cell is lower than normal (i.e. lower than observed in wild-type cells) during a cellular response to hypoxia. Lipid metabolism RNAs are transcribed from genes whose products are involved in any lipid metabolic process.

Genes whose perturbation gives this phenotype (3):
- scp1 (Sre1 cleavage-activating protein Scap Scp1): scp1delta (deletion, transcript expression level) PMID:15797383
- mga2 (IPT/TIG ankyrin repeat-containing transcription regulator): mga2delta (deletion, transcript expression level) PMID:27053105
- sre1 (transcription factor Sre1): sre1delta (deletion, transcript expression level) PMID:15797383

Identifier: FYPO:0005580
Synonyms: decreased level of lipid metabolism gene mRNA during cellular response to hypoxia during vegetative growth; decreased level of lipid metabolism gene RNA during cellular response to hypoxia; decreased level of lipid metabolism gene transcripts during cellular response to hypoxia; reduced level of lipid metabolism gene mRNA during cellular response to hypoxia
Parent terms: is a decreased level of lipid metabolism gene mRNA during vegetative growth
